Delta24(24-1) sterol reductase activity
Gallus gallus, Gene Ontology annotations

Catalysis of the reaction: ergosterol + NADP+ = ergosta-5,7,22,24(24(1))-tetraen-3beta-ol + H+ + NADPH.

Identifier: GO:0000246
Synonyms: D24(24-1)-sterol reductase activity; sterol delta-24(28) methylene reductase activity; sterol delta-24(28) reductase activity
Parent terms: is a oxidoreductase activity, acting on the CH-CH group of donors, NAD or NADP as acceptor
Aspect: molecular function
Evidence codes: IBA biological aspect of ancestor; IEA electronic annotation

Genes annotated directly (1):
- DHCR24 (24-dehydrocholesterol reductase): enables, IBA; IEA
